Acetyltransferase Activity (GO:0016407)
Homo sapiens, Enrichr library GO Molecular Function 2026

Set type: genes annotated to a Gene Ontology molecular function
Resource: http://www.geneontology.org/

Genes (26):
ACAT1, CREBBP, ELP3, EP300, ESCO1, ESCO2, GTF2B, KAT2A, KAT2B, KAT5, KAT6A, LCAT, NAA10, NAA15, NAA16, NAA80, NAT10, NAT14, NAT8, PAFAH1B2, PAFAH1B3, PAFAH2, SAT1, SAT2, SMARCE1,
SPHK1
